GO term: serine-type endopeptidase complex
Species: Canis lupus familiaris
Database: Gene Ontology annotations
Description: A protein complex which is capable of serine-type endopeptidase activity.
Identifier: GO:1905370
Parent terms: is a serine-type peptidase complex; is a endopeptidase complex
Child terms with annotated genes: signal peptidase complex (6); mitochondrial inner membrane peptidase complex (4)
Aspect: cellular component
Evidence codes: IEA electronic annotation

Genes annotated directly (1):
- THBD (thrombomodulin): part of, IEA

Further genes annotated to more specific terms (10):
- A0A8I3MN19
- A0A8I3NES4
- A0A8I3PYH6
- IMMP1L (inner mitochondrial membrane peptidase subunit 1)
- IMMP2L (inner mitochondrial membrane peptidase subunit 2)
- SEC11A (SEC11 homolog A, signal peptidase complex subunit)
- SEC11C (SEC11 homolog C, signal peptidase complex subunit)
- SPCS1 (signal peptidase complex subunit 1)
- SPCS2 (signal peptidase complex subunit 2)
- SPCS3 (signal peptidase complex subunit 3)
